Organism: Homo sapiens
Source: Enrichr library DisGeNET
Set type: genes associated with a disease
Resource: https://www.disgenet.org

Genes (22):
AARS2, ABCD1, ADAR, ALS2, ARSA, BSCL2, C9orf72, CHMP2B, ERLIN2, GM2A, GRN, HGSNAT, MAPT, NPC1, NPC2, PPT1, PSAP, PSEN1, SQSTM1, TMEM106B, TREM2, VCP

Gene set: Loss of speech
